# Dihomo-gamma-linolenic acid

Organism: Homo sapiens
Source: DSigDB
Evidence: text mining of abstracts

Genes named with it (5):
- INS (insulin): PMID 23064027, 22229673, 24694037, 24195588, 21513558
- FADS2 (fatty acid desaturase 2): PMID 24435467, 22863834, 22863834, 21920716, 20691134, 20691134
- ALB (albumin): PMID 22841848, 20716945, 20716945, 22321799, 22321799
- TRAPPC9 (trafficking protein particle complex subunit 9): PMID 23742055, 24694037, 22215136, 21917129, 22926083, 24195588
- FADS1 (fatty acid desaturase 1): PMID 21599946, 22863834, 22863834, 21920716, 20691134, 20691134
